# nucleoside triphosphate catabolic process

Organism: Homo sapiens
Source: Harmonizome dataset GO Biological Process Annotations
Set type: biological process
Association: gene-biological process associations from curated gene annotations
Measurement: association by literature curation

The chemical reactions and pathways resulting in the breakdown of a nucleoside triphosphate, a compound consisting of a nucleobase linked to a deoxyribose or ribose sugar esterified with triphosphate on the sugar. (Gene Ontology, GO_0009143)

Genes (11):
- ADA (adenosine deaminase)
- DCTPP1 (dCTP pyrophosphatase 1)
- DUT (deoxyuridine triphosphatase)
- ENPP1 (ectonucleotide pyrophosphatase/phosphodiesterase 1)
- ENPP3 (ectonucleotide pyrophosphatase/phosphodiesterase 3)
- ENTPD3 (ectonucleoside triphosphate diphosphohydrolase 3)
- ITPA (inosine triphosphatase)
- NUDT1 (nudix hydrolase 1)
- NUDT15 (nudix hydrolase 15)
- NUDT16 (nudix hydrolase 16)
- SAMHD1 (SAM and HD domain containing deoxynucleoside triphosphate triphosphohydrolase 1)

Link: http://amigo.geneontology.org/amigo/term/GO:0009143
